# PD243768

Organism: Homo sapiens
Source: Probes & Drugs

Targets (4):
- ALDH1A1 (aldehyde dehydrogenase 1 family member A1): biochemical pActivity 5.5
- LMNA (lamin A/C): biochemical pActivity 6.4
- MAPT (microtubule associated protein tau): biochemical pActivity 4.35
- L3MBTL1 (L3MBTL histone methyl-lysine binding protein 1): biochemical pActivity 6.2
